# nuclear-transcribed mRNA catabolic process deadenylation-independent decay

Organism: Homo sapiens
Source: miEAA, miRPathDB GO Biological process mature

microRNAs (6):
- hsa-miR-181a-5p
- hsa-miR-181b-5p
- hsa-miR-181c-5p
- hsa-miR-181d-5p
- hsa-miR-27a-3p
- hsa-miR-27b-3p
